# allergic contact dermatitis

Organism: Rattus norvegicus
Source: Alliance of Genome Resources disease annotations
Evidence codes: IEA electronic annotation; IEP expression pattern

A contact dermatitis that is an allergic skin reaction to foreign chemical or substances leading to red, itchy, weepy reaction where the skin has come into contact with a substance that the immune system recognizes as foreign.

Associated genes (17):
- Ccr1 (C-C motif chemokine receptor 1): implicated via orthology, IEA based on CCR1 (Hsa)
- Ccr1l1 (chemokine (C-C motif) receptor 1-like 1): implicated via orthology, IEA based on CCR1 (Hsa)
- Ccr5 (C-C motif chemokine receptor 5): marker, IEP PMID:16977379
- Flt1 (Fms related receptor tyrosine kinase 1): marker via orthology, IEA based on FLT1 (Hsa)
- Il18bp (interleukin 18 binding protein): implicated via orthology, IEA based on IL18BP (Hsa)
- Kdr (kinase insert domain receptor): marker via orthology, IEA based on KDR (Hsa)
- Mir155 (microRNA 155): marker, IEP PMID:29404871
- Mir21 (microRNA 21): marker, IEP PMID:29282578
- Mmp3 (matrix metallopeptidase 3): marker, IEP PMID:16977379
- Mmp9 (matrix metallopeptidase 9): marker, IEP PMID:16977379
- Nat1 (N-acetyltransferase 1): implicated via orthology, IEA based on NAT1 (Hsa), NAT2 (Hsa)
- Nat2 (N-acetyltransferase 2): implicated via orthology, IEA based on NAT1 (Hsa), NAT2 (Hsa)
- Nat3 (N-acetyltransferase 3): implicated via orthology, IEA based on NAT1 (Hsa), NAT2 (Hsa)
- Npsr1 (neuropeptide S receptor 1): implicated via orthology, IEA based on NPSR1 (Hsa)
- Tap2 (transporter 2, ATP binding cassette subfamily B member): implicated via orthology, IEA based on TAP2 (Hsa)
- Tlr4 (toll-like receptor 4): implicated via orthology, IEA based on TLR4 (Hsa)
- Vegfa (vascular endothelial growth factor A): marker, IEP PMID:7876550 | marker via orthology, IEA based on VEGFA (Hsa)

Further genes annotated to more specific terms (88):
- Adam17 (ADAM metallopeptidase domain 17)
- Apoc1 (apolipoprotein C1)
- Apoe (apolipoprotein E)
- Bdnf (brain-derived neurotrophic factor)
- C3 (complement C3)
- Casp1 (caspase 1)
- Casp8 (caspase 8)
- Ccl20 (C-C motif chemokine ligand 20)
- Ccl26 (C-C motif chemokine ligand 26)
- Ccl27 (C-C motif chemokine ligand 27)
- Ccr2 (C-C motif chemokine receptor 2)
- Ccr3 (C-C motif chemokine receptor 3)
- Cd40 (CD40 molecule)
- Cdsn (corneodesmosin)
- Cldn1 (claudin 1)
- Cldn23 (claudin 23)
- Cma1 (chymase 1)
- Col6a5 (collagen type VI alpha 5 chain)
- Ctla4 (cytotoxic T-lymphocyte-associated protein 4)
- Ctse (cathepsin E)
- Cx3cl1 (C-X3-C motif chemokine ligand 1)
- Cx3cr1 (C-X3-C motif chemokine receptor 1)
- Dock8 (dedicator of cytokinesis 8)
- Ear1 (eosinophil-associated, ribonuclease A family, member 1)
- Ear1l1 (eosinophil-associated, ribonuclease A family, member 1 like 1)
- F2 (coagulation factor II, thrombin)
- Fcgr2a (Fc gamma receptor 2A)
- Fcgr2al1 (Fc gamma receptor 2A like 1)
- Flg (filaggrin)
- Gstm1 (glutathione S-transferase mu 1)
- Gstm2 (glutathione S-transferase mu 2)
- Gstp1 (glutathione S-transferase pi 1)
- Gstt1 (glutathione S-transferase theta 1)
- Havcr1 (hepatitis A virus cellular receptor 1)
- Havcr1l1 (hepatitis A virus cellular receptor 1 like 1)
- Havcr1l2 (hepatitis A virus cellular receptor 1 like 2)
- Hnmt (histamine N-methyltransferase)
- Ifng (interferon gamma)
- Il13 (interleukin 13)
- Il13ra1 (interleukin 13 receptor subunit alpha 1)
- Il13ra1-ps1 (interleukin 13 receptor subunit alpha 1, pseudogene 1)
- Il13ra2 (interleukin 13 receptor subunit alpha 2)
- Il17a (interleukin 17A)
- Il17f (interleukin 17F)
- Il18 (interleukin 18)
- Il2 (interleukin 2)
- Il21r (interleukin 21 receptor)
- Il25 (interleukin 25)
- Il4 (interleukin 4)
- Il4r (interleukin 4 receptor)
- Il5 (interleukin 5)
- Klk7 (kallikrein-related peptidase 7)
- LOC100361866 (eosinophil cationic protein-like)
- Mbl2 (mannose binding lectin 2)
- Ms4a2 (membrane spanning 4-domains A2)
- Nfkbia (NFKB inhibitor alpha)
- Nfkbiz (NFKB inhibitor zeta)
- Ngf (nerve growth factor)
- Ngfr (nerve growth factor receptor)
- Nod1 (nucleotide-binding oligomerization domain containing 1)
- Nr1i2 (nuclear receptor subfamily 1, group I, member 2)
- Ntrk1 (neurotrophic receptor tyrosine kinase 1)
- Pcdh1 (protocadherin 1)
- Phf11 (PHD finger protein 11)
- Phf11a (PHD finger protein 11A)
- Phf11b (PHD finger protein 11B)
- Relb (RELB proto-oncogene, NF-kB subunit)
- Rnase17 (ribonuclease 17)
- Rnase3 (ribonuclease A family member 3)
- Selp (selectin P)
- Sharpin (SHANK-associated RH domain interactor)
- Shoc2 (SHOC2 leucine-rich repeat scaffold protein)
- Spink5 (serine peptidase inhibitor, Kazal type 5)
- Stat6 (signal transducer and activator of transcription 6)
- Tgfb1 (transforming growth factor, beta 1)
- Timd2 (T-cell immunoglobulin and mucin domain containing 2)
- Timd4 (T-cell immunoglobulin and mucin domain containing 4)
- Tlr2 (toll-like receptor 2)
- Tlr7 (toll-like receptor 7)
- Tlr8 (toll-like receptor 8)
- Tmem79 (transmembrane protein 79)
- Tnf (tumor necrosis factor)
- Tnfaip6 (TNF alpha induced protein 6)
- Traf3ip2 (Traf3 interacting protein 2)
- Trpv3 (transient receptor potential cation channel, subfamily V, member 3)
- Tslp (thymic stromal lymphopoietin)
- Vdr (vitamin D receptor)
- Wasl (WASP like actin nucleation promoting factor)

Identifier: DOID:3042
Synonyms: Allergic Contact Dermatitides; allergic eczema; Allergic Eczematous Dermatitides; Allergic Eczematous Dermatitis; atopic eczema
Parent terms: is a contact dermatitis; is a Delayed Hypersensitivity
Child terms with annotated genes: atopic dermatitis (94)
